tdp-1 (Tar DNA-binding protein homolog 1) (part 2 of 2)
Caenorhabditis elegans, GTRD 18.06

Method: at least one ChIP-seq meta-cluster of the factor in the promoter, -1000 to +100 bp from the transcription start site

Bound genes, continued:
pfd-3, inx-1, F42D1.7, ceh-99, manf-1, F42F12.t1, F53B3.12, T01B6.9, C18A3.12, E02D9.1, taf-11.1, unc-112, intk-1, Y49A10A.2, F15A8.10, lin-39, Y54G2A.62, ain-2, asd-1, 21ur-14824, T25D1.3, T06F4.1, 21ur-15080, btf-1, acd-3,
etfb-1, 21ur-13802, F11C7.9, W06B3.3, nhr-193, pde-4, mrck-1, F55D10.4, F55F10.3, F45H7.8, gob-1, nova-1, sas-5, C24B9.17, ntl-2.1, F57F5.t1, C04E7.t1, 21ur-14023, anr-36, sls-2.16, nhr-23, 21ur-2072, T02E9.5, lelo-4, C33A12.3,
srh-284, F21F12.3, C24A3.2, tyra-2, C02D4.9, C01F4.8, pyp-1, C26C6.13, F20D1.19, ric-7, famk-1, B0379.10, F10B5.2, F02E8.12, T13H2.9, sptl-3, F14B6.t2, F16B4.7, Y53C10A.20, chd-7, T15B12.t1, 21ur-2953, hosl-1, Y104H12A.t2, F45H7.9,
C38C6.t1, guk-1, poml-4, srh-292, 21ur-3819, W09B6.4, Y73E7A.6, ptr-24, Y66A7AL.5, gmeb-2, ZK1010.t1, 21ur-1601, thn-4, Y50E8A.21, R01E6.10, 21ur-2296, T03G11.17, F01D5.12, stn-1, ergo-1, sec-24.1, 21ur-14011, F10D7.5, B0272.3, F59A1.12,
K02A4.8, F49B2.3, C25A11.2, egg-5, fbxa-76, 21ur-3173, rgs-4, K02D7.7, ZK858.9, C34B4.5, tlk-1, C26C6.9, R13D11.4, Y54G2A.45, F54F12.5, W02G9.t2, tbb-2, C37H5.14, 21ur-1645, suox-1, rab-7, fil-2, plk-1, D2096.7, 21ur-15676,
cyk-4, F02D10.t2, ubh-1, F18C5.t1, C05G5.8, H37A05.5, 21ur-13900, ceh-18, usp-4, ZK287.11, Y38E10A.t2, rplp-2.2, C07A12.19, F41B5.1, W02D9.7, Y113G7A.t1, T08B2.13, ZC477.16, W02F12.11, Y43F4A.6, sqv-5, 21ur-14618, 21ur-10063, Y7A9D.t1, tsn-1,
atad-3, F45D3.9, Y60A9A.1, vpr-1, C23H3.9, C04E7.7, msp-42, T05B4.17, ZK470.4, K02G10.9, F41D9.9, dpy-22, M01D7.11, lron-9, mir-39, csq-1, eif-3.C, srlf-29, ZC190.4, srx-74, agt-1, ivns-1, btbd-10, T01B4.3, W06A7.12,
F22D3.5, F54D12.16, F45E1.11, C50F4.18, stt-3, C34E10.10, T28D9.1, Y69A2AR.23, cki-1, mtm-3, B0285.16, F30H5.4, Y51A2D.13, 21ur-2935, srpr-1.1, srh-269, 21ur-11953, tag-275, hsp-16.20, fbxb-97, pck-1, hda-1, pas-5, srx-11, clec-129,
K08B4.42, dlk-1, K02A4.11, T09B4.5, kin-1, srw-128, M153.7, F55D12.5, F22B7.16, ZK617.11, azin-1, F43D9.8, VF15C11L.1, wrt-5, T04C12.14, F53G12.9, ptpn-22, F17H10.t1, Y57A10A.39, Y54G2A.69, nipi-3, mre-11, adm-2, rfgp-1, mir-271,
C12D8.21, C56E10.6, W06F12.7, alg-5, C06C3.13, Y37H9A.2, rpl-31, pat-9, gly-20, mca-2, bkip-1, F14B6.t1, hlh-11, gid-7, nud-2, egl-27, mtm-5, pqn-42, spe-48, Y67D8C.22, T25F10.8, 21ur-15376, K05C4.8, Y71G12B.44, R05D7.8,
Y67D8C.16, edg-1, R74.9, H06I04.6, unc-82, F26H11.4, 21ur-2513, phb-2, Y23H5A.8, T22F3.2, F55A11.13, F28F9.12, cey-2, 21ur-3163, 21ur-12883, 21ur-14121, mir-35, supr-1, raga-1, prk-1, lgl-1, mek-1, M03F4.13, gmap-1, F22D3.8,
Y32F6B.6, F54D12.18, B0334.12, C18B12.9, F54C9.15, ZK688.5, C15H7.9, crt-1, C27H6.12, 21ur-4166, 21ur-8779, sart-3, F40H3.6, hil-2, 21ur-5138, C28G1.2, F58D5.11, F09G2.2, Y110A7A.23, D2021.6, C14F11.8, W08F4.15, C09D8.15, W10C8.12, 21ur-8757,
Y18D10A.4, 21ur-10812, 21ur-15064, Y119C1B.11, F46C8.17, Y50D7A.15, C35B8.6, unc-43, F38B7.16, K08A8.4, ubql-1, Y7A9D.t2, F47G3.1, Y49E10.16, col-72, unc-96, dyn-1, Y71A12B.13, Y111B2A.12, F44E7.17, F54F2.6, ZK617.12, bra-2, 21ur-10940, tass-1,
swsn-7, T26A8.6, C07E3.15, T24C4.3, C09D8.8, Y17D7C.6, akt-2, C34F6.15, T09F3.4, dhs-11, clec-189, H06I04.12, srz-73, Y38A10A.8, kola-1, C30D11.3, R12E2.17, phf-34, mir-1, sup-37, inpp-1, F56F11.t1, fahd-1, 21ur-10079, 21ur-2501,
C17F4.2, 21ur-83, Y53F4B.48, F48C11.5, pcdr-1, Y57E12B.8, W04G5.16, gsy-1, F18H3.1, W04D2.7, mltn-5, C47G2.8, cog-1, ZC477.4, T02H6.1, F54D7.8, acs-20, W08E3.4, srh-2, Y15E3A.13, Y37A1B.330, sls-2.8, hpk-1, Y37E11B.12, W01C8.9,
hum-2, F45E1.13, F54C9.12, T04D3.10, 21ur-8766, F46G11.11, F44A2.t1, 21ur-5404, F22H10.6, clh-6, meg-3, comt-3, C06E7.90, 21ur-10927, str-68, W01H2.7, F54D12.17, lntl-1, F41D9.12, F45E1.1, irg-7, ZK863.10, lmn-1, R02D5.12, Y43B11AR.7,
21ur-13014, lev-11, ttr-24, sri-32, ZK792.10, F52E10.8, dct-12, tcer-1, efl-3, 21ur-2771, M01E10.t2, rab-18, fbxc-20, pcn-1, D1007.22, Y105E8A.41, Y67D2.10, linc-128, ruvb-1, F55A8.5, R11.t2, C02B4.13, K07A1.19, lfi-1, T24A11.8,
ZK20.9, Y110A2AL.18, Y54E5A.2, F29B9.11, F26F4.14, srh-48, siah-1, ceh-20, czw-1, C18A11.t1, ztf-27, 21ur-12337, 21ur-13770, F35G2.1, zipt-7.2, ZK180.8, C04A2.13, F13D11.9, B0491.t1, T25F10.3, cdt-2, K04D7.8, tmem-258, CD4.19, T24B8.22,
mir-73, F13D11.20, B0350.71, pcm-1, bcs-1, T27E4.22, clx-1, btb-6, Y76A2B.9, lon-2, xbx-5, 21ur-4225, E01G6.5, kxd-1, rocf-1, C37C3.9, C26E6.13, pat-3, spc-1, pigk-1, T05B9.3, T22B2.10, C05D2.14, tyra-3, fbxb-38,
T08G5.18, E01A2.9, C10G11.17, adss-1, svh-5, Y38F2AR.14, tent-5, K02B9.7, 21ur-14665, uvs-1, F02H6.t1, jkk-1, Y44A6D.1, T24D11.5, Y37A1B.334, C16D9.13, 21ur-15095, F52B5.10, mex-1, 21ur-10802, F31B9.5, Y39G8C.7, 21ur-5046, evl-18, 21ur-15579,
H14A12.8, snr-4, Y71F9B.13, rpl-36, crml-1, nuaf-5, Y66D12A.27, pry-1, C18E9.12, T14F9.20, K09H9.7, tbc-18, Y42H9B.10, W07G4.11, clec-251, Y37E3.20, ceh-27, C05H8.3, chs-2, R151.13, drr-2, cit-1.2, sem-5, C37A2.8, F54F12.3,
C24A3.14, F08G5.t2, F57G12.1, trm-2A, F40F11.5, 21ur-4281, 21ur-9408, T22B2.9, ssna-1, F38H4.3, Y73F8A.26, C05H8.4, F31E8.19, F59A7.12, 21ur-6138, gpd-2, F53G12.16, wve-1, cpz-1, 21ur-15160, D1054.1, yop-1, Y75B12B.11, glb-25, rsp-3,
Y39D8B.4, Y18H1A.2, F46H5.10, F12F6.12, rbd-1, Y105C5A.15, T21B4.18, K03C7.13, C14B9.13, taf-6.1, F17H10.1, T22C1.6, W07B8.4, F28F9.11, sma-9, Y66A7AL.4, spe-17, hrpu-1, F48E8.8, immt-1, M01E5.4, vps-45, K02A11.9, ain-1, tos-1,
ZK632.4, T11F1.10, F48B9.12, vang-1, calm-1, R01H5.2, unc-108, mat-1, Y46E12BM.1, ZK930.12, T02C5.6, W03C9.5, F52H2.10, 21ur-9650, ZK180.12, C37A5.15, F48F7.6, R13H8.3, C14H10.5, sup-5, K09G1.1, spgt-1, 21ur-456, C36B1.11, K08E3.2,
linc-82, Y53G8AL.1, Y77E11A.12, spk-1, rpn-7, 21ur-10061, F49C12.9, unc-101, K04G2.15, gpa-7, Y48A6C.10, pdi-1, F46H5.7, srlf-35, K07C5.13, mbk-2, T05B11.11, F59D12.11, Y105E8B.14, acy-3, arl-8, his-31, K06A4.t1, Y39G8C.9, osm-11,
abcf-2, B0205.8, ecps-1, ZK1321.4, 21ur-3468, R107.5, sls-2.7, F17C11.14, C09H10.18, pqn-62, cdh-9, nfx-1, daf-12, W03G11.15, B0511.18, Y54G2A.68, tag-123, srpr-1.2, F56F3.t1, Y22D7AL.4, K11D2.4, mgrn-1, cdk-4, rabr-1, K08E7.11,
znf-782, skr-18, Y39A3CL.7, C37H5.16, C06B8.t3, noah-2, F53A3.8, T22A3.11, spr-3, T23F1.9, 21ur-6059, F10E7.12, 21ur-13752, C34H4.1, mif-4, R02D5.22, fbxa-77, E01H11.t1, F56F10.7, Y82E9BR.30, F49C5.13, snai-1, dnj-8, efl-1, F57G12.7,
F57A8.1, M03E7.8, suf-1, F58G1.12, K04B12.2, F10E9.23, R173.11, Y48B6A.18, 21ur-13582, 21ur-12126, 21ur-4073, rbm-3.2, mir-56, F32B5.9, Y71H2B.4, F52B10.11, T08G2.6, hrpk-1, F26A10.9, rps-9, T23F1.t2, C56G2.21, mak-1, C07G2.4, F10C1.17,
pmlr-1, Y45F10B.60, Y46E12BL.2, crld-1, C07A9.14, twk-10, emb-1, T24A11.7, mcm-4, Y97E10AR.1, F36H9.7, imp-2, lin-15B, 21ur-1589, Y53F4B.45, flh-3, T12D8.11, Y46H3C.5, Y56A3A.22, clec-139, atp-5, F26E4.7, M28.13, F59C6.19, Y7A9D.65,
F08D12.2, tsp-21, K02H8.4, C17H12.32, F12F6.13, 21ur-592, F44E5.8, 21ur-15565, ZK643.9, 21ur-830, ets-5, 21ur-9601, 21ur-7216, lgc-11, F44E7.4, C10C6.12, K03H1.9, dip-2, F46E10.13, 21ur-844, mtig-1, M03C11.3, ZK678.t1, 21ur-11031, Y54G2A.63,
phm-2, gst-38, Y6G8.10, tofu-1, Y47G6A.36, R06C1.10, C31G12.15, K09F6.11, F53E10.8, C44H4.10, F31F7.5, T28C12.7, vha-12, D2024.15, Y75B8A.23, rps-27, ZK994.7, C27A7.5, mir-241, 21ur-2321, T25D3.5, F56H9.2, mex-3, syd-9, arl-13,
Y46G5A.42, clh-1, F25B5.9, C31H2.6, dld-1, Y39A1A.t1, clec-104, bec-1, Y110A2AL.t2, T04C10.8, C16E9.20, phy-2, srh-33, T28D9.11, T06E4.19, nphp-1, lat-1, Y65B4BL.10, ZK381.54, F16H9.4, pdcd-2, B0412.6, Y57G11C.35, linc-108, ZK970.10,
21ur-1003, K10H10.10, C34H3.15, R153.5, C46G7.111, 21ur-42, T21C12.12, F46F2.10, hsr-9, 21ur-4709, ZK897.4, Y66A7AL.9, CC8.2, C52E4.15, pck-2, pan-1, etfa-1, taco-1, gmps-1, C04A2.t1, M88.10, mdt-17, clec-97, F46H5.2, Y41E3.458,
C18D4.t1, 21ur-5, 21ur-13782, T06D8.11, B0491.10, 21ur-11002, iglr-3, F40F11.6, C45H4.14, ser-1, mlh-1, popl-7, 21ur-13321, W08G11.6, ZK973.24, his-62, ssp-28, idha-1, DL2.1, C50F4.17, his-74, C24G6.12, 21ur-14510, cls-1, F38A6.9,
F42F12.14, sfxn-1.3, ZK265.11, 21ur-13778, cdk-7, 21ur-8227, ril-1, R106.8, C34E11.16, repo-1, F52B10.8, pgl-3, K03E6.8, chtl-1, gon-1, rars-2, Y69H2.25, F35G2.11, 21ur-4553, F37B12.13, 21ur-8540, zhit-1, pkhm-2, ile-2, Y48B6A.23,
F38E11.9, Y39B6A.34, T14F9.18, Y110A7A.7, rpn-12, 21ur-1992, 21ur-15445, W02D3.4, H01A20.4, srt-28, F15E6.9, skr-20, 21ur-14059, ddx-35, F38B6.17, rrp-8, cyn-5, F26F2.12, Y39A1A.28, F22D6.14, F46C8.9, fbxb-58, 21ur-13651, CD4.13, F28B4.8,
T09F3.2, F32B5.3, smy-9, rbr-2, col-99, F41E6.18, F23B2.9, C24A1.7, 21ur-4913, T22C1.14, 21ur-10581, F22B7.t1, plp-1, eef-1A.2, atg-18, T14F9.12, rme-6, 21ur-12311, T13G4.5, Y17D7B.7, T19A5.12, T02E1.9, Y48G8AL.16, dkf-2, 21ur-1139,
R13A5.7, ptb-1, F22D3.4, sls-2.4, W03A3.4, 21ur-6607, C03H12.2, T14F9.16, rga-4, F13D11.14, fbxl-2, nssp-38, C17C3.23, zfp-3, D1054.3, F17C11.4, lbp-1, C51E3.12, enol-1, Y116F11A.8, C18A11.13, 21ur-8660, F46F2.9, F35B12.13, F15A4.10,
tag-294, gsa-1, rsp-8, T27A3.12, H03A11.5, ptr-2, F42C5.14, Y38F2AR.21, mir-4812, kap-1, cts-1, tmc-1, asd-2, gck-1, K12G11.12, K10C3.10, hlb-1, F59A1.t7, C09E7.7, W04A8.6, F37C4.8, C33G3.11, Y57G11C.5, 21ur-3931, srz-42,
srh-113, flp-14, Y71F9AL.20, T06F4.16, 21ur-12465, Y47H9A.5, C02B4.8, W09C5.9, Y24D9A.14, str-89, sac-2, rsp-6, mir-358, lin-59, daf-4, R151.16, anr-20, hmg-6, mat-3, 21ur-9109, C52B11.6, F33G12.t1, ZK858.6, hst-6, mir-8193,
F55A3.2, F54E7.11, dpy-11, mir-50, W06H8.6, din-1, W02C12.4, R03A10.12, 21ur-15673, C47G2.19, F46G11.19, Y49F6B.16, cogc-3, H06I04.8, Y38C1AA.19, C27A12.t1, Y119D3B.26, T03F7.8, T23F2.8, avr-15, T26C11.10, mrps-28, F55A11.10, K08B12.7, tut-1,
gpr-158, F55D10.6, ztf-2, Y67A10A.14, 21ur-15486, ZK994.t2, H40L08.6, mir-36, D1046.t1, rsr-1, aat-3, R10E11.10, Y71H9A.9, 21ur-15293, smp-2, attf-2, set-4, Y48G1BM.6, sqv-3, 21ur-10649, jmjd-1.2, 21ur-12815, cal-5, C14A11.2, C32D5.17,
K09F6.10, F16C3.2, rgr-1, aldo-2, T10B5.13, lin-9, paa-1, ctg-1, C17C3.2, ztf-8, ZK1010.6, krr-1, F52C12.2, cfp-1, K11C4.6, grl-27, F21F8.6, egl-9, pkc-3, Y116A8C.43, ttr-25, 21ur-14207, rhgf-3, F52F12.12, K08B12.6,
taf-3, F30A10.9, T04C12.15, vdac-1, B0457.14, isp-1, sdc-1, tmem-39, T05B11.10, F54D12.11, nhr-48, mrpl-22, linc-131, K08F4.14, R07G3.14, lotr-1, mlk-1, serp-1.1, K09E9.4, C03E10.8, zig-8, akap-1, K04F1.9, spsb-1, sup-39,
his-24, R09A8.6, 21ur-521, F57G8.t3, ZK218.4, F10C1.15, nrd-1, gpb-1, Y55F3AR.2, D2024.16, W02D9.6, cdf-2, Y43B11AR.3, C01F4.5, egl-30, R02D5.16, cert-1, ZC13.1, ztf-3, K04H4.12, C34B4.2, unc-53, efa-6, unc-84, 21ur-2217,
cul-3, xrn-2, T06E4.7, zyg-9, D2024.14, gtap-2, atp-1, W01D2.3, cku-70, trmt-10C.2, W03B1.17, C24H11.t1, K07C10.3, AH10.2, Y67H2A.2, 21ur-1815, K05F1.6, B0554.1, eelo-2, DL2.2, C49A1.12, F41C6.4, 21ur-14944, F09E5.10, 21ur-10110,
T27E4.1, saps-1, F16A11.5, mnk-1, F42G2.5, 21ur-13931, rad-51, C06A1.11, acr-12, C37A2.t1, 21ur-2940, smg-6, C54G7.7, F47F6.15, C31H2.10, pghm-1, 21ur-4199, T28B11.3, C54G7.9, copz-1, asg-1, Y7A5A.7, C54G7.5, K07C5.10, nmat-2,
ints-4, vab-2, 21ur-10101, C04C11.8, srv-3, srpr-2.2, M195.6, F56C3.t1, mir-87, T06E8.6, F52B5.9, Y51H7C.1, F54A3.9, F47B8.17, F28F9.15, C53C7.t3, F41G4.11, Y92C3A.t3, F10D2.13, nhr-35, ncr-1, Y59C2A.3, cct-7, C18H9.12, C03H12.3,
hil-1, tsct-1, D1046.11, Y75B12B.12, cbpl-1, nas-6, T19E7.26, aakg-1, C28A5.8, F55C9.14, C39F7.5, F39H11.1, mbk-1, gasr-8, ZK20.8, Y40B10A.10, C08D8.3, abts-1, Y47H9A.2, taf-4, C14C10.8, Y54G2A.73, Y38F1A.8, Y22D7AL.15, Y43F8B.10,
T05B4.18, ani-1, C56G7.t1, F42A10.t1, T10A3.4, scc-2, F49A5.11, M163.19, 21ur-13949, F33C8.7, larp-1, C14A11.9, Y46E12BL.11, unc-73, F41H10.3, C34D1.13, 21ur-13316, srx-89, T21B10.10, F49F1.17, C14B1.2, 21ur-7722, rbx-1, mrps-21, F46C8.1,
C01C4.3, Y40A1A.2, pcyt-1, F43B10.1, rpl-22, lin-28, Y61A9LA.13, C16C2.8, Y54E10A.25, C32A3.4, K08F11.7, hmr-1, ZK662.9, cisd-1, Y39B6A.43, F47B8.4, F21F3.7, 21ur-2427, Y38F2AL.10, unc-115, C26E6.16, 21ur-409, puf-9, 21ur-8348, idhb-1,
21ur-2659, cmd-1, K08F4.3, myo-5, Y22D7AL.t1, VC5.2, W09C5.14, F27B3.7, Y95B8A.6, 21ur-8837, Y37A1B.333, T28B11.1, 21ur-8162, rab-8, K11H3.13, col-63, csn-6, ZK617.16, C16E9.24, JC8.17, nlp-99, orc-5, F42A6.6, F18A11.6, Y24D9A.7,
M195.5, 21ur-2903, daf-31, cyn-16, mvk-1, nhr-2, tir-1, F13H6.10, F15D3.5, coa-7, T24D5.6, F47C8.8, K02B9.10, Y73B3A.t1, npp-6, F40F8.1, T22B11.7, C25F6.12, F11H8.5, sri-10, sec-22, T25C12.9, ZK867.12, F28D1.13, Y57G7A.3,
M57.t1, drap-1, F25E5.9, gbf-1, C24A1.6, wrt-1, kdp-1, 21ur-8466, ida-1, F52D2.12, F22B5.11, alg-1, mpz-3, T25C12.5, otpl-1, srz-39, 21ur-3608, F47B7.10, B0523.6, Y39A1A.29, acdh-13, nlp-40, srz-57, W02A2.11, adbp-1,
wrk-1, Y50D4C.10, W02H3.t1, C03A3.1, acer-1, C30F2.6, Y41G9A.16, C05G5.7, penr-1, F13H6.26, toc-1, F52B11.2, F36D4.5, C24H11.12, tag-340, cdt-1, 21ur-97, T10B5.10, Y43F4A.5, srx-130, byn-1, F56A12.5, sec-16A.2, ari-1.4, scpl-3,
ZK180.10, ZK897.3, K02A4.9, Y51H4A.940, Y57G11A.225, ccep-97, H12I19.115, sls-1.1, rpl-8, T07D1.8, mir-34, F26A10.18, 21ur-15385, T27E4.12, mekk-3, W09H1.3, msd-1, Y41C4A.9, sfa-1, C24H10.2, C53C7.t2, C36F7.23, W06D4.3, C56C10.7, Y71F9AM.7,
ptrn-1, C10F3.15, F42A9.15, 21ur-10002, T14F9.17, C02F4.11, ZK131.14, R10E11.13, gnrr-5, M02B1.4, Y54G2A.28, 21ur-12120, pqn-20, T28B11.14, Y69A2AR.36, T08G2.5, B0457.17, Y82E9BR.3, ZK896.3, F57B10.17, F38E11.14, psmd-9, F13E9.11, H28G03.7, plx-1,
Y37D8A.25, F55A11.11, msp-3, ints-7, Y113G7A.t4, rec-1, vha-15, nhl-2, clec-1, mir-8204, F16A11.6, T24D8.11, 21ur-14981, R04E5.17, sucl-1, F38A6.7, T03E6.t1, ppm-2, 21ur-6928, aldo-1, T24B8.21, F55G7.6, lin-17, W09D10.5, tap-1,
Y67D8C.15, 21ur-10250, K08A8.5, 21ur-14524, ZK622.6, Y41E3.5, C45E1.5, F57A8.9, sls-2.14, sup-9, gclm-1, ncl-1, arrd-22, F42G8.16, pqn-18, nanp-1, Y57E12B.7, cox-6C, Y71F9AL.21, 21ur-5571, crh-2, Y66A7AL.1, daf-19, eya-1, T22D1.8,
unc-10, spd-5, C14B9.t2, C01C4.6, nse-4, F54D5.21, sru-20, ssp-37, snx-13, K07C5.3, M03C11.1, C09H10.5, C39H7.70, K10F12.8, F26A10.27, 21ur-5197, mir-86, ptr-21, F43D2.6, 21ur-14025, ZK783.3, ZK39.9, egrh-2, C29F3.9, dnbp-1,
knl-2, hpo-29, nhr-137, F49E10.21, F53A3.5, R166.10, R119.3, 21ur-8042, C48E7.12, lipl-5, C54E10.3, ZK377.13, F35C5.3, C04H5.10, 21ur-1545, sre-23, sti-1, mir-47, fust-1, msh-5, T04D3.t4, ben-1, mdl-1, ccch-1, F55C9.11,
pat-4, C17G1.9, mab-31, F55A3.7, T09F3.6, F59C12.9, 21ur-14519, K08H2.4, ZK899.9, vha-19, C52B9.15, C34E11.17, C42D8.t1, cec-5, gfi-2, npr-23, 21ur-11044, cgt-3, 21ur-4138, clu-1, W02B3.7, F29F11.15, T05A6.15, nmad-1, inx-12,
21ur-3690, nhr-191, F13G11.145, F54E2.1, nlp-2, T05B4.19, acs-19, F10D7.6, rbf-1, fcho-1, aptf-2, C09B7.6, C09D4.4, nhr-178, mes-6, dyc-1, lron-5, C33B4.7, clh-2, C18F3.11, B0478.25, D2092.13, F13A2.9, nhr-219, let-526,
C54D2.18, psr-1, T24D8.10, C07A12.9, B0035.18, igcm-3, F46F3.10, T06D10.3, W06D4.9, C09E7.4, C37C3.16, cah-6, mec-8, fat-6, 21ur-15409, mir-8186.2, gyg-1, Y71F9B.18, nab-1, C17F4.8, C06E1.12, ccar-1, T09B4.21, rab-5, lsy-2,
F22B7.t3, Y92H12A.8, T08B2.t1, rpa-2, M04D5.5, F52H2.14, 21ur-8046, 21ur-8595, mnp-1, ephx-1, WBGene00021126, W06A7.6, cey-1, 21ur-7869, B0457.13, cel-1, Y111B2A.34, C25F9.8, 21ur-13925, Y61A9LA.1, tbc-20, C29F7.t2, lir-3, hsp-6, sls-2.15,
unc-70, Y38F2AL.12, F45B8.8, dvc-1, 21ur-6390, csnk-1, F43D9.12, F59C12.11, daf-16, ZK742.8, F35A5.t1, F54H5.11, F13C5.2, dhs-8, pha-4, F52B10.20, par-2, bud-31, C29E4.13, F40E10.5, cyn-4, C27A12.12, F01G12.9, F57F10.4, ZK380.t2,
Y65B4A.2, rbc-1, fubl-3, wac-1.1, 21ur-8796, F46B6.15, F45E1.10, C27H5.9, F21D12.3, nspb-11, coa-5, ZC443.8, T19B4.9, F40E10.14, aak-2, Y69A2AR.39, C10E2.7, 21ur-5629, memo-1, T06A10.106, F59C12.t3, nhr-236, T27A8.8, pek-1, ZK899.10,
sun-1, F35F11.4, mask-1, Y73B3A.28, xnd-1, W05H9.3, islo-1, F25H2.12, ceh-36, C25F6.26, Y39A3CL.11, K08A8.9, F47G6.t1, T23D8.3, F59A1.17, W01A8.2, nkb-1, K10H10.14, M01F1.8, F52H2.13, mir-8212, 21ur-5378, tag-77, C54E4.7, F26D11.15,
snt-4, nrde-2, lsm-1, ubc-6, ncs-4, C53A5.18, ZK1010.2, B0350.69, F53B3.5, K03D3.14, C10G11.15, T21H8.10, attf-4, K09F6.6, sbt-1, 21ur-5406, ensa-1, Y76A2B.8, syd-1, C13A10.1, rin-1, Y73B6A.14, irg-8, sop-2, ugt-18,
efhd-1, Y119D3B.27, fipr-21, gid-1, C25F6.11, F09E5.18, wip-1, clec-245, K04D7.17, Y15E3A.5, Y25C1A.8, Y22D7AL.t3, K10D2.5, T02G5.7, gldi-8, C27D8.4, 21ur-6416, 21ur-7351, lact-7, Y18H1A.16, cor-1, hxk-3, cnnm-3, pxf-1, rps-28,
F57G8.13, shc-1, myrf-2, ZK617.24, W04C9.6, T05B11.9, 21ur-3019, lbp-9, Y37E11C.3, ubq-1, Y22D7AL.10, T27A10.2, 21ur-1867, C53C11.7, rps-26, Y15E3A.7, gst-27, myrf-1, F36H9.4, C06B8.7, Y75B8A.44, aps-2, F52F12.13, T10H9.10, rpl-12,
C35B8.3, C05D2.13, C54G7.17, cgh-1, lin-13, F49D11.t2, pbrm-1, C05D2.16, peb-1, F35G2.8, F53F10.7, T23F1.8, 21ur-2127, zip-2, C26E6.15, rsp-7, hsp-3, Y37E3.26, wht-3, F15A8.9, T25C12.6, C09D8.4, F25H5.9, prdx-3, ZK617.8,
ztf-15, ent-6, F26F12.3, C26D10.3, cpz-2, idh-1, rack-1, R07D5.7, F11A6.7, ZK484.11, T26A5.10, Y47D7A.11, Y54G2A.t4, F52E1.16, sru-34, linc-50, T27B1.4, Y49F6B.17, 21ur-3702, ola-1, W09H1.4, syp-6, chd-1, Y110A2AL.t1, F11A10.9,
klc-1, F09E10.10, K11H12.t1, C34F11.12, 21ur-9721, Y65B4BR.12, pdi-3, atgp-1, 21ur-8702, Y23H5A.2, tim-1, pde-6, bcat-1, C26F1.14, Y67D8A.7, F13B12.1, M04F3.5, R01E6.18, dhhc-14, egl-44, dna-2, F02A9.9, 21ur-14659, Y34B4A.7, Y41D4A.4,
B0310.7, rga-8, zen-4, 21ur-13312, fbxa-177, egl-21, elac-2, F45E4.6, C02B4.6, R08A2.6, linc-42, lea-1, snrp-27, such-1, C41G11.7, ZK617.20, ndrr-2, T21H3.5, wwp-1, mca-3, mlc-3, M60.10, R160.11, nspf-1, syf-2,
Y37E3.28, clec-238, spds-1, dpy-27, F10C1.16, Y48G8AL.13, lido-13, sec-61.B, F28A12.9, T12B3.7, ces-2, VW02B12L.t2, Y50D4A.6, Y34B4A.15, 21ur-8223, T21G5.7, mstr-1, R06C1.6, C54G4.11, sto-1, 21ur-1749, egl-13, fkb-3, str-238, flp-28,
madd-3, F28F8.t2, F46E10.16, ent-2, T25C12.8, sms-3, Y69E1A.15, F21H7.3, C50E10.12, T19F4.6, R11D1.1, Y105C5B.20, T21B4.20, F18C5.14, C27A2.10, clec-83, M01H9.6, Y39A1A.3, sls-2.1, srt-31, T19C4.16, ceh-2, C06G1.t1, unc-16, rpl-39,
cpl-1, rpr-1, K02A4.t2, mir-37, T13C5.6, C14F11.15, K11H12.13, F58A4.18, C54E4.8, Y54G2A.t2, osm-3, fos-1, ift-81, stau-1, Y47H9A.4, Y97E10AR.6, F58F6.10, ttr-57, W05F2.4, K04G2.13, 21ur-6227, C04G2.10, T19E7.22, wapl-1, F41D9.11,
bus-8B, C04A2.11, K01F9.7, mir-8195, spat-3, C24A3.11, T24H10.11, arp-6, sco-1, AH9.7, madf-11, 21ur-13232, F47G4.9, T24B8.18, C33A11.t1, nurf-1, piit-1, R08C7.11, 21ur-13480, cls-2, dnj-5, fum-1, txt-18, hacd-1, C38C5.3,
21ur-792, cmtr-1, F31E8.16, ccpp-6, C56G2.18, T03F7.14, cdk-12, F28A12.7, nhr-255, F02G3.4, sri-67, gst-20, K10C3.11, cap-2, K10D3.10, tcab-1, Y38A10A.10, ZK593.13, F10C2.12, T27E4.7, 21ur-10890, his-67, M02F4.11, 21ur-8464, Y105E8A.14,
T28D6.14, R11.t3, R07E4.7, F46G11.t1, Y54E2A.13, cye-1, C17C3.22, F26A3.4, F13A7.14, K08E7.12, F19C6.11, sec-61.G, sgt-1, mir-354, hpo-19, Y47H10A.4, mcrs-1, pgal-1, B0495.14, 21ur-6681, cnt-2, C24H11.13, mir-8192, Y41D4B.29, C30G4.4,
M01E5.t1, K02B9.6, K02A4.t1, W06D4.t1, ZK484.6, M04B2.11, 21ur-6261, C13F10.7, T09F5.12, scpl-1, 21ur-11836, fip-1, 21ur-14006, mab-10, Y37B11A.3, act-1, F13H8.2, F54F2.13, T05B4.16, T12A7.2, K03H9.7, tth-1, F10G8.10, F26E4.16, madf-10,
R02D5.1, T06G6.11, ucr-1, prdx-2, Y48C3A.23, K09F6.5, F55D1.1, 21ur-15589, 21ur-10517, 21ur-15502, F56A11.9, F52H2.11, M01H9.5, 21ur-9229, C16D9.11, flcn-1, M57.3, dad-1, Y67D8A.8, sru-41, W04G5.7, gst-12, enpl-1, cdd-2, 21ur-5535,
C54E4.10, Y18D10A.3, ZK742.3, F11A10.6, C55A6.15, hmp-1, jph-1, F47G4.13, casy-1, rab-3, Y39B6A.70, acl-12, M01E5.8, R01B10.3, phip-1, nssp-70, mir-48, act-3, mir-71, mec-7, R09A8.2, Y41G9A.5, Y53C12B.9, Y7A9D.64, srr-10,
rbc-2, 21ur-2256, ZK867.6, K02A4.3, catp-8, F45F2.10, Y65B4BR.10, C02D4.12, 21ur-7254, K08A8.29, F10C2.11, F57B10.18, C18E9.5, F46C8.16, 21ur-4438, W06H8.12, rme-1, C36A4.4, sor-3, K07C5.18, K07C10.6, bus-6, Y57G11C.t1, C05D2.12, H34C03.18,
H13N06.7, W02D7.9, 21ur-13564, F55A4.12, his-61, Y57A10A.40, dcs-1, Y48B6A.21, F17E5.2, F33H2.3, T04F8.15, lron-3, Y51H4A.939, C12D8.25, lips-17, 21ur-3021, F53B3.3, W10G6.5, unc-89, F44G4.3, cnk-1, srlf-2, Y54G9A.14, R11B5.6, rps-21,
Y41E3.7, T06F4.17, grk-1, C07A12.18, Y7A9D.66, F38A6.6, yap-1, tts-2, F38B6.18, B0379.13, 21ur-8789, F56H6.4, F54E4.10, F42A10.t2, mir-51, npp-14, F38B6.21, gst-9, C02B4.t2, K08F11.6, K08E5.10, ZK897.9, ZC123.11, eat-6, his-1,
F59C6.18, F37C4.5, srh-36, F25D7.6, W10C8.5, iars-2, 21ur-3718, yars-2, C24H11.2, rsa-2, srh-87, dlg-1, fbxa-131, K09E9.3, nas-14, Y67D8B.5, Y66A7AL.8, alh-6, C16D9.10, 21ur-4612, ltd-1, T06D4.6, npp-3, F54H12.9, txt-19,
F26D2.3, unc-103, C07A4.4, wshc-2, ufd-2, 21ur-3971, mpz-1, Y45F10B.13, T20F7.1, T22B7.9, F20D1.15, F02E8.7, Y37A1B.t1, F25B5.3, Y71F9AL.9, T24H7.6, C07A12.15, Y73F8A.1172, tct-1, klp-13, F21A9.2, daf-1, F08G5.17, taf-5, 21ur-3824,
rab-1, K09E9.9, pqn-72, kvs-3, F09G2.14, zhp-2, DY3.10, aex-5, let-99, Y71A12B.31, hyls-1, F08B6.6, D2030.2, Y87G2A.18, R07E3.4, M117.11, B0244.13, rpl-15, F09D5.3, 21ur-14970, Y57E12B.5, ZC443.3, F54F11.6, let-92, H27M09.6,
eif-3.B, K02E2.11, rsf-1, T23F6.3, jhdm-1, T19C4.t1, smr-1, scrm-8, T19C3.11, nucl-1, C46C2.6, Y47H10A.2, F53A3.7, ubxn-3, lir-2, str-253, rab-14, zyg-8, unc-25, trap-2, 21ur-3677, R05G6.5, eif-3.J, ceh-45, iff-2,
F12D9.t2, scpr-1, D2085.7, rps-16, F31B9.6, 21ur-11975, 21ur-15622, Y55B1BR.7, try-3, F07A11.15, F55C12.12, ost-1, Y67D2.11, F12F6.14, W01H2.2, gld-2, H41C03.3, F37D6.9, clec-145, F25H8.15, pvf-1, hpo-25, linc-99, C18F10.7, 21ur-8258,
T26C11.t1, Y95B8A.t1, 21ur-3995, F29C4.t1, coq-3, brap-2, F31E8.7, T18D3.6, 21ur-13186, zfp-1, Y65A5A.2, T06G6.5, mxl-3, unc-59, T22F7.t1, W03G11.19, myo-2, 21ur-5238, lin-10, C23G10.1, F18C5.13, Y38F1A.12, pqn-83, spe-29, 21ur-2924,
Y62F5A.15, C37H5.5, Y48G8AL.19, B0350.83, K03C7.15, F35D11.4, C11G10.5, sptf-2, 21ur-6499, utx-1, H06I04.14, T06G6.15, 21ur-13922, 21ur-224, zipt-3, fbxl-5, cox-4, ZC204.14, F08G2.11, C04A2.10, prp-19, C34E11.2, noca-2, prp-40, gpr-2,
anr-18, Y44A6D.3, M60.14, 21ur-12641, Y57G11C.8, Y92H12A.t1, T27E9.2, R13H8.4, B0348.9, R10E8.3, 21ur-13831, jtr-1, rog-1, F02H6.72, W02G9.7, Y71D11A.8, ZC455.t1, W01H2.11, H13N06.10, Y47D3B.23, K04D7.9, Y57A10A.29, Y71A12B.30, C26C6.14, C04C3.4,
F02E8.11, C13A2.9, mir-74, C16B8.t2, Y39E4B.6, ZC416.9, 21ur-2361, tmem-107, got-1.2, dmd-6, 21ur-13456, mdt-26, F02A9.8, far-2, sri-5, F02E8.9, C18E9.13, W05B2.11, 21ur-12255, hyl-2, gcy-4, K10C3.4, ZK632.11, npp-13, fbxc-50,
F54D5.22, F21F12.2, C17H12.2, Y69H2.t1, W06H8.13, fbxb-72, F49D11.t1, Y62E10A.13, F13H6.27, syp-4, Y41D4B.15, C13G3.4, C54G7.12, T20B12.12, F07A11.10, marc-5, Y38F2AL.8, his-65, kel-20, C09D8.14, twk-2, 21ur-13510, F25E5.16, F54D5.5, ced-9,
rsl-24D1, F08G5.18, Y23H5B.10, Y48G1A.7, C04A2.8, T21B4.19, K07A1.15, eat-17, W03G11.14, T23F11.10, F22E12.10, far-1, Y38F2AR.16, Y71A12B.12, K02A11.10, egl-4, ret-1, 21ur-14966, R11B5.t1, F08H9.14, T10B5.12, 21ur-2298, 21ur-7439, F56A8.10, 21ur-12859,
B0244.t3, 21ur-15355, F14D1.3, 21ur-10562, atf-6, scrm-6, Y62H9A.7, F25H2.14, nep-22, 21ur-4371, Y56A3A.31, hpo-39, Y67D8C.13, btb-14, snf-5, F13H6.8, F53F4.25, D1086.3, rpl-11.1, C16E9.27, C38C6.9, etr-1, gei-3
